Organism: Homo sapiens
Source: Enrichr library Rare Diseases GeneRIF ARCHS4 Predictions
Set type: genes associated with a disease
Resource: https://www.ncbi.nlm.nih.gov/gene/about-generif

Genes (200):
KRT5, DSP, VAV2, LRP5, ERBB3, CLDN4, EHF, NFE2L1, KRT6B, GJB3, TRIM29, F11R, RXRA, CEP170B, CDH1, RAB25, KRT14, MYH14, MINK1, LAMA3, LSR, KLF5, S100A14, GIPC1, HR,
CANT1, CNOT12, VWA1, CDC42BPG, SH3PXD2A, IGFL3, SOWAHB, LAMB3, AKT1, ABCA12, IFFO2, CAMSAP3, TMEM63B, PCNX3, SLC4A2, SUPT6H, SLC12A4, PROM2, TMBIM1, PLXNB2, HDLBP, ADAM15, ARHGEF16, DDR1, MST1R,
NECTIN1, SERINC2, GRINA, LAMC2, RRBP1, MYO1B, GPR87, SPINT1, BAIAP2L1, SLC9A1, MYO1C, EIF4G1, TNRC18, ESRP2, PTPRK, DVL3, ITPKC, FURIN, ACTN4, COL7A1, SNX33, PLXNA1, LAD1, NCOR2, NHSL3,
SEMA3F, ST14, PLXNB1, BCL9L, EPN3, COL17A1, ANXA8, CBLC, EPS8L2, SACK1H, CPA4, ARHGEF5, MGAT4B, PTPN23, MARK2, CAPN1, P4HB, PNLIPRP3, KIAA1671, ITGA6, DSC3, SCRIB, TNS4, DSG3, MOGS,
SEC14L2, KIF1C, ZSWIM8, SEC61A1, LTBR, CLDN1, CLUH, GPR107, GRHL2, PTHLH, MYO5B, GJB2, KRT75, FERMT1, MMP10, EVPL, FAM120A, ELMO3, RIPK4, TBC1D9B, SACK1G, ERF, TACSTD2, CDH3, SCAF1,
PIEZO1, KLK5, TINAGL1, UPF1, RAI1, IRS1, AGPAT3, ITGB6, GANAB, SLC39A7, RTKN, JAG2, SREBF1, SERPINB5, C1orf116, ERGIC1, GJB5, MICALL1, GBF1, ALS2CL, ITGA3, LRP10, NIBAN2, ARHGEF34P, LAMP1,
DSC2, BCAM, ITGA2, KRT17, LAMA5, SDC4, MYO1D, SH3GLB2, NUMA1, FAT2, PRSS22, IRF6, H6PD, ATRN, PLCH2, NDST1, JUP, CD151, ANXA8L1, ADGRF4, SEMA4B, KCTD11, YAP1, SCNN1A, ITPR3,
PTPRF, SSH3, ITGB4, PERP, CLCA2, CTNND1, SEC16A, PKP3, CWH43, GAK, INPPL1, PKP1, FGFBP1, DAG1, INF2, ZDHHC5, FLNB, CELSR1, AGRN, SDC1, CDC42BPB, PRSS8, SFN, INTS1, CHPF

Gene list: Amelogenesis imperfecta
